N-acylphosphatidylethanolamine-specific phospholipase D activity
Danio rerio, Gene Ontology annotations

Catalysis of the reaction: an N-acyl-1,2-diacyl-sn-glycero-3-phosphoethanolamine (NAPE) + H2O = an N-acylethanolamine (NAE) + a 1,2-diacyl-sn-glycero-3-phosphate + H+.

Identifier: GO:0070290
Synonyms: N-acyl-phosphatidylethanolamine-specific phospholipase D activity; NAPE-specific phospholipase D activity
Parent terms: is a D-type glycerophospholipase activity
Aspect: molecular function
Evidence codes: IEA electronic annotation

Genes annotated directly (1):
- napepld (N-acyl phosphatidylethanolamine phospholipase D): enables, IEA
